# katanin complex

Organism: Homo sapiens
Source: Gene Ontology annotations
Aspect: cellular component
Evidence codes: IBA biological aspect of ancestor; IDA direct assay; IEA electronic annotation; IPI physical interaction; TAS traceable author statement

A complex possessing an activity that couples ATP hydrolysis to the severing of microtubules; usually a heterodimer comprising a catalytic subunit (often 60kDa) and a regulatory subunit (often 80 kDa).

Genes annotated directly (4):
- KATNBL1 (katanin regulatory subunit B1 like 1): part of, IPI PMID:26929214; IBA
- KATNAL1 (katanin catalytic subunit A1 like 1): part of, IPI PMID:26929214; IEA
- KATNA1 (katanin catalytic subunit A1): part of, IPI PMID:26929214; IEA
- KATNB1 (katanin regulatory subunit B1): part of, TAS PMID:10751153; IPI PMID:26929214; IDA PMID:9568719; IEA; 1 more

Identifier: GO:0008352
Parent terms: is a microtubule associated complex; part of microtubule organizing center
